# anatomical structure regression (GO:0060033)

Organism: Mus musculus
Source: miEAA, GO Annotations indirect mature

microRNAs (6):
- mmu-miR-126a-3p
- mmu-miR-126a-5p
- mmu-miR-155-5p
- mmu-miR-26b-5p
- mmu-miR-449a-5p
- mmu-miR-7b-5p
